# parapophysis 2

Organism: Danio rerio
Source: ZFIN single-gene phenotypes, by affected structure or process
Aspect: zebrafish anatomy

Lateral projection from the second centrum, absent in Siluriformes (Fink and Fink, 1996).

Genes whose perturbation gives this phenotype (2):
- hoxb6a (homeobox B6a): (shortened) hoxb6a<sud130/sud130> ZDB-PUB-240629-7
- hoxb5a (homeobox B5a): (shortened) hoxb5a<sud125/sud125> ZDB-PUB-240629-7

Identifier: ZFA:0001393
Synonyms: basipophysis; lateral process 2
Parent terms: is a parapophysis; part of vertebra 2
